GO term: intestinal lipid absorption
Species: Gallus gallus
Database: Gene Ontology annotations
Description: A process in which lipids are taken up from the contents of the intestine.
Identifier: GO:0098856
Parent terms: is a intestinal absorption
Child terms with annotated genes: intestinal cholesterol absorption (8)
Aspect: biological process
Evidence codes: IEA electronic annotation

Genes annotated directly (2):
- UGCG (UDP-glucose ceramide glucosyltransferase): involved in, IEA
- FABP2 (fatty acid binding protein 2): involved in, IEA

Further genes annotated to more specific terms (8):
- CD36 (CD36 molecule)
- LIMA1 (LIM domain and actin binding 1)
- A0A8V1A3Y0
- OVOB (ovomucin subunit beta)
- OVOA (ovomucin subunit alpha)
- CEL (carboxyl ester lipase)
- NPC1 (NPC intracellular cholesterol transporter 1)
- A0A8V0ZRJ7
